Organism: Homo sapiens
Source: Harmonizome dataset SynGO Synaptic Gene Annotations
Set type: biological term
Association: gene-biological terms associations from curated gene annotations
Measurement: association by literature curation

Genes (21):
- BSN (bassoon presynaptic cytomatrix protein)
- CTBP1 (C-terminal binding protein 1)
- CTBP2 (C-terminal binding protein 2)
- CTNNA2 (catenin alpha 2)
- CTNNB1 (catenin beta 1)
- CTNND1 (catenin delta 1)
- ERC1 (ELKS/RAB6-interacting/CAST family member 1)
- ERC2 (ELKS/RAB6-interacting/CAST family member 2)
- GUCY1B1 (guanylate cyclase 1 soluble subunit beta 1)
- IQSEC2 (IQ motif and Sec7 domain ArfGEF 2)
- NR3C2 (nuclear receptor subfamily 3 group C member 2)
- OSBPL2 (oxysterol binding protein like 2)
- PCLO (piccolo presynaptic cytomatrix protein)
- PPFIA3 (PPFI scaffold protein A3)
- RIMBP2 (RIMS binding protein 2)
- RIMS1 (regulating synaptic membrane exocytosis 1)
- RIMS2 (regulating synaptic membrane exocytosis 2)
- STXBP1 (syntaxin binding protein 1)
- SYDE1 (synapse defective Rho GTPase activating protein 1)
- SYDE2 (synapse defective Rho GTPase homolog 2)
- TSPOAP1 (TSPO associated protein 1)

Gene list: presynaptic active zone cytoplasmic component
